# Meckel syndrome 9

Organism: Caenorhabditis elegans
Source: Alliance of Genome Resources disease annotations
Evidence codes: IEA electronic annotation

A Meckel syndrome that has material basis in compound heterozygous mutation in the B9D1 gene on chromosome 17p11.2.

Associated genes (1):
- mksr-1 (B9 domain-containing protein 1): implicated via orthology, IEA based on B9D1 (Hsa)

Identifier: DOID:0061294
Synonyms: Meckel Syndrome, Type 9; MKS9
Parent terms: is a autosomal recessive disease; is a Meckel syndrome
